# cell body

Organism: Sus scrofa
Source: Gene Ontology annotations
Aspect: cellular component
Evidence codes: IEA electronic annotation; ISS sequence or structural similarity

The portion of a cell bearing surface projections such as axons, dendrites, cilia, or flagella that includes the nucleus, but excludes all cell projections.

Genes annotated directly (4):
- ACTA1 (actin alpha 1, skeletal muscle): located in, ISS (part of mesenchymal stem cell)
- PIP4K2A (phosphatidylinositol-5-phosphate 4-kinase type 2 alpha): is active in, IEA
- SCN11A (sodium voltage-gated channel alpha subunit 11): is active in, IEA
- WNK4 (WNK lysine deficient protein kinase 4): is active in, IEA

Genes annotated directly: located in, IEA (27):
- CCT3 (chaperonin containing TCP1 subunit 3)
- CCT4 (chaperonin containing TCP1 subunit 4)
- CCT7 (chaperonin containing TCP1 subunit 7)
- CCT8 (chaperonin containing TCP1 subunit 8)
- CD3E (CD3 epsilon subunit of T-cell receptor complex)
- EVX1 (even-skipped homeobox 1)
- FYN (FYN proto-oncogene, Src family tyrosine kinase)
- GABRA5 (gamma-aminobutyric acid type A receptor subunit alpha5)
- GFAP (glial fibrillary acidic protein)
- HDAC6 (histone deacetylase 6)
- IL6ST (interleukin 6 cytokine family signal transducer)
- KCNJ10 (potassium inwardly rectifying channel subfamily J member 10)
- MAP2 (microtubule associated protein 2)
- MAPK8IP1 (mitogen-activated protein kinase 8 interacting protein 1)
- NAXE (NAD(P)HX epimerase)
- NF2 (NF2, moesin-ezrin-radixin like (MERLIN) tumor suppressor)
- PACRG (parkin coregulated)
- PINK1 (PTEN induced kinase 1)
- PLXND1 (plexin D1)
- RNF112 (ring finger protein 112)
- RPL28 (ribosomal protein L28)
- SLC2A13 (solute carrier family 2 member 13)
- TCP1 (t-complex 1)
- TMEM132E (transmembrane protein 132E)
- TUBB (tubulin beta class I)
- USP33 (ubiquitin specific peptidase 33)
- WDR47 (WD repeat domain 47)

Further genes annotated to more specific terms (203):
DIP2B, PJVK, TMPRSS3, TMEM100, DENND1A, STAU2, HCFC1, ALCAM, CARTPT, GIGYF2, KCNA1, KCNC3, FRMD7, TUBB4A, CHRNA7, STRN4, KCNC2, RUFY3, APOB, DPYSL2, DAB2IP, TBX21, GDPD5, NGFR, SARM1,
NPPA, KCNB2, ATP13A2, KCNC1, EPM2A, ASCL1, NCAM1, NRSN2, BRINP1, FCHSD1, KREMEN1, KLHL14, FZD3, SORCS2, APP, ATP2B2, SRD5A1, KCND1, CPNE6, CTNND2, GPM6A, LOC100517427, HSP90AA1, PENK, CNTN2,
SMN1, ELOVL5, POLR2M, KNCN, SKOR1, G3BP1, SHTN1, SLC12A2, NAV2, ANG, TPX2, ZPR1, RACK1, GRIN3B, KCNQ1, PURA, RTN4, PTPRF, MAPK8IP2, MAP1A, PRKAA1, CNTF, SYT5, SLC4A10, TUBB3,
NEUROG1, STMN2, TTBK1, DNER, KCND2, PPP2R1A, GAL, GRIN3A, FMR1, SNCG, ZNF804A, GLRA1, SNCA, TMEM266, SPTBN4, KIF5C, RIN3, SLC6A2, P2RX7, TANC1, SLC22A3, FBXO31, KCNB1, CIB1, TGFB2,
KCNN1, GNA12, PDYN, CACNA1C, MYO6, PDE1A, P2RX6, AZIN2, PI4K2A, RAB1A, SLC2A3, NRSN1, CPLX1, PNOC, KCNN2, L1CAM, RTN4R, CRMP1, DSCAM, GRIK2, CYP17A1, PRKAA2, PTK7, ARHGEF2, DPYSL5,
LRIT3, ENO2, RTN4RL2, OPRM1, PPP1R1B, CACNA1E, S100A5, ASTN2, SLC1A1, WDFY3, MUL1, AMIGO1, KCNN3, KCNK1, SEZ6L2, RTN4RL1, SPTBN2, CDC42, SEZ6, SLC38A7, CACNA1A, KLHL24, RGS8, UCN, CDK5R1,
CPNE5, ELAVL4, DBNL, MBP, P2RY12, SLC1A3, CD22, SLC12A5, TH, ERMN, SLC6A3, DCTN1, MAP1B, STRN, MYO1D, ATOH7, SYAP1, VPS13A, BRINP2, APOD, SOD1, NEURL1, MAST1, TNN, INPP5F,
ATP1B2, ZC4H2, EPHB2, CIB4, CPLX2, BRINP3, CIB3, LRRK2, SGSM2, SORBS2, FLRT1, SEZ6L, HMCN2, SIRT2, GAP43, MYO10, KCNC4, ADCYAP1, PMM1, MAP1S, RAC3, PSEN1, A0A4X1TFD6, CRH, RAB17,
SCN1B, UBXN2A, TMEM50A

Identifier: GO:0044297
Synonyms: cell soma
Parent terms: is a cellular anatomical structure
Child terms with annotated genes: neuronal cell body (207); cell body membrane (12)
